Organism: Homo sapiens
Source: Harmonizome dataset Pathway Commons Protein-Protein Interactions
Set type: interacting protein
Association: protein-protein associations from low-throughput or high-throughput protein-protein interaction data
Measurement: association by data aggregation

Genes (2100):
A1CF, AAK1, AAMP, AARS1, ABCD3, ABCE1, ABCF1, ABHD12, ABT1, ACACA, ACADM, ACAT1, ACLY, ACO2, ACOT13, ACOT8, ACOT9, ACOX1, ACP1, ACSM3, ACTA2, ACTB, ACTBL2, ACTC1, ACTG1,
ACTG2, ACTL6A, ACTN1, ACTN4, ACTR2, ACTR3, ADAMTSL4, ADD1, ADD3, ADNP, ADRM1, AFDN, AFG3L2, AGBL1, AGFG1, AGK, AGL, AGO1, AGO2, AGO3, AGRN, AHCY, AHDC1, AHNAK, AHSA1,
AIFM1, AIMP1, AIMP2, AK2, AKAP1, AKAP8, AKAP8L, AKR1C1, AKR7A2, ALB, ALDH18A1, ALDH1B1, ALDH2, ALDH3A2, ALDH9A1, ALDOA, ALDOC, ALG1, ALKBH7, ALYREF, AMFR, AMPD1, ANK2, ANKFY1, ANKHD1,
ANKRD17, ANP32A, ANP32B, ANXA1, ANXA2, ANXA4, ANXA7, AP1G1, AP2A1, AP2A2, AP2B1, AP2M1, AP2S1, APEX1, API5, APOB, APOBEC3B, APOBEC3C, APOE, APRT, ARAP1, ARCN1, ARF1, ARF5, ARF6,
ARFGEF2, ARG1, ARHGEF1, ARHGEF2, ARHGEF4, ARL2, ARL6IP5, ARL8A, ARPC3, ARPC4, ARRB1, ARSB, ASAH1, ASCC2, ASCC3, ASF1A, ASF1B, ASNS, ASPH, ATAD3A, ATG16L1, ATG3, ATG4A, ATG4B, ATG7,
ATIC, ATP1A1, ATP1A2, ATP1B3, ATP2A2, ATP5F1A, ATP5F1B, ATP5F1C, ATP5F1D, ATP5ME, ATP5MF, ATP5MG, ATP5MK, ATP5PB, ATP5PD, ATP5PF, ATP5PO, ATP6V1B2, ATP6V1G2, ATP9A, ATXN10, ATXN2L, AUH, AUP1, AURKA,
AURKB, AZGP1, AZI2, BAG2, BAG4, BAG6, BAX, BCAP31, BCAS2, BCKDHA, BCL2L2-PABPN1, BCL7A, BCLAF1, BEND5, BLVRB, BMP2K, BMS1, BOLA2, BRI3BP, BRIX1, BROX, BSG, BUB3, BUD23, BUD31,
BYSL, BZW1, BZW2, C18orf32, C19orf53, C1QBP, C3, C8orf33, CACYBP, CAD, CALCOCO2, CALM1, CALML5, CALR, CAMK1D, CAMK2D, CAMK2G, CAMKK2, CAND1, CANX, CAP1, CAPN1, CAPNS1, CAPRIN1, CAPZA1,
CAPZB, CARM1, CAT, CAVIN1, CAVIN3, CBL, CBR3, CBS, CBX1, CBX3, CBX5, CCAR1, CCDC124, CCDC47, CCDC8, CCDC85C, CCDC86, CCDC88C, CCNT1, CCT2, CCT3, CCT4, CCT5, CCT6A, CCT7,
CCT8, CD2AP, CD81, CDC42, CDC42EP1, CDC5L, CDCA8, CDIPT, CDK1, CDK2AP1, CDK3, CDK4, CDKN2A, CDKN2AIP, CDKN2B, CDSN, CELF1, CELF2, CEP250, CEPT1, CFL1, CHAF1A, CHAF1B, CHAMP1, CHCHD1,
CHCHD3, CHCHD6, CHD3, CHD4, CHLSN, CHMP2A, CHMP4B, CHP1, CHTOP, CIRBP, CIZ1, CKAP4, CKAP5, CKB, CLIC1, CLIC2, CLIC5, CLINT1, CLN6, CLNS1A, CLPB, CLPP, CLPX, CLTA, CLTB,
CLTC, CLTCL1, CNBP, CNN2, CNN3, CNOT1, CNP, COA6, COASY, COBLL1, COL17A1, COL8A1, COLGALT1, COMT, COPA, COPB1, COPB2, COPE, COPG2, COPS4, COPS5, CORO1B, CORO1C, COX17, COX4I1,
COX5A, COX6C, COXFA4, CPNE1, CPSF1, CPSF2, CPSF6, CPSF7, CPT1A, CPT2, CRKL, CRYBG1, CSDE1, CSE1L, CSNK1A1, CSNK1A1L, CSNK2A1, CSNK2A2, CSNK2B, CSTA, CSTB, CSTF1, CSTF2, CSTF3, CTCF,
CTNND1, CTPS1, CTSA, CTSD, CTSH, CUL1, CUL2, CUL3, CUL4A, CUL4B, CUL5, CUL7, CUL9, CWF19L1, CYB5B, CYB5R3, CYCS, CYP2C8, CYP4Z2P, DAB2, DAD1, DAP3, DARS1, DARS2, DAZAP1,
DBN1, DBR1, DCC, DCD, DDB1, DDB2, DDOST, DDR1, DDRGK1, DDX1, DDX17, DDX18, DDX20, DDX21, DDX23, DDX24, DDX27, DDX28, DDX39B, DDX3X, DDX3Y, DDX42, DDX46, DDX47, DDX5,
DDX50, DDX54, DDX55, DDX56, DDX6, DECR1, DEK, DENND3, DGAT2L7P, DHCR24, DHCR7, DHRS2, DHRS7, DHRS7B, DHX15, DHX16, DHX30, DHX36, DHX38, DHX57, DHX8, DHX9, DIAPH1, DIMT1, DIS3,
DKC1, DLAT, DLD, DLST, DNAAF4, DNAH2, DNAJA1, DNAJA2, DNAJA4, DNAJB1, DNAJB11, DNAJC10, DNAJC11, DNAJC13, DNAJC7, DNAJC9, DNM2, DNMT1, DOCK7, DOK1, DOK7, DPF2, DPM1, DPY30, DRG1,
DSC1, DSC2, DSG1, DSG4, DSN1, DSP, DST, DTYMK, DUS3L, DUT, DYNC1H1, DYNC1I2, DYNC1LI1, DYNC1LI2, DYNC2H1, DYNLL1, EBNA1BP2, ECH1, ECPAS, EDC4, EEA1, EEF1A1, EEF1A1P5, EEF1A2, EEF1B2,
EEF1D, EEF1E1, EEF1G, EEF2, EFTUD2, EGFR, EHHADH, EHMT1, EHMT2, EIF1AX, EIF2A, EIF2AK2, EIF2B1, EIF2B2, EIF2B4, EIF2S1, EIF2S2, EIF2S3, EIF3A, EIF3B, EIF3C, EIF3D, EIF3E, EIF3F, EIF3G,
EIF3H, EIF3I, EIF3K, EIF3L, EIF3M, EIF4A1, EIF4A3, EIF4B, EIF4E, EIF4E3, EIF4G1, EIF4G2, EIF4G3, EIF4H, EIF5, EIF5A, EIF5A2, EIF5B, EIF6, ELAVL1, ELOB, ELOC, EMD, EMG1, EML4,
ENO1, ENO2, EP400, EPB41, EPB41L1, EPB41L2, EPB41L5, EPDR1, EPHX1, EPN1, EPPK1, EPRS1, EPS15, EPS15L1, ERCC4, ERH, ERI1, ERLIN1, ERLIN2, ERP44, ESD, ESF1, ESR1, ESYT1, ESYT2,
ETF1, EWSR1, EXOSC1, EXOSC10, EXOSC2, EXOSC3, EXOSC4, EXOSC5, EXOSC6, EXOSC9, EZR, F7, F8, FAF2, FAM120A, FAM162A, FAM186B, FAM91A1, FANCD2, FANCI, FAR1, FARP1, FARSB, FASN, FASTKD2,
FAU, FBL, FBXO22, FBXO6, FBXW8, FCF1, FDFT1, FEN1, FER, FERMT3, FGFBP1, FIP1L1, FKBP4, FKBP8, FLCN, FLG2, FLII, FLNA, FLNB, FLNC, FLOT1, FLOT2, FMR1, FN1, FNIP1,
FOXK1, FOXK2, FSCN1, FTO, FTSJ3, FUBP1, FUBP3, FUS, FXR1, FYCO1, G3BP1, G3BP2, G6PD, GABARAP, GABARAPL1, GABARAPL2, GAK, GALE, GALK1, GANAB, GAPDH, GAPDHS, GAR1, GARS1, GART,
GATAD2A, GCDH, GCN1, GDI2, GEMIN4, GEMIN5, GFAP, GID8, GIGYF1, GLA, GLRX3, GLUD1, GLYR1, GM2A, GMDS, GMPPA, GMPS, GNAI2, GNAI3, GNB1, GNB1L, GNB2, GNB3, GNB4, GNL1,
GNL2, GNL3, GOLGA2, GOLGA7, GOLGB1, GP1BB, GPATCH4, GPC4, GPC6, GPI, GPKOW, GPRC5A, GRB2, GRPEL1, GRSF1, GRWD1, GSK3A, GSK3B, GSN, GSTK1, GSTO1, GSTP1, GTF2B, GTF2E2, GTF2I,
GTF3C1, GTF3C2, GTF3C3, GTF3C4, GTF3C5, GTF3C6, GTPBP1, GTPBP10, GTPBP4, GUCY2F, GUF1, GVINP1, GYG1, GYS1, H1-0, H1-1, H1-10, H1-2, H1-3, H1-4, H1-5, H2AC1, H2AC12, H2AC13, H2AC14,
H2AC19, H2AC20, H2AC25, H2AC4, H2AC6, H2AC7, H2AJ, H2AX, H2AZ2, H2BC11, H2BC12, H2BC12L, H2BC13, H2BC14, H2BC15, H2BC17, H2BC18, H2BC21, H2BC26, H2BC3, H2BC5, H2BC7, H2BC9, H3-3A, H3-4,
H3C15, H3C2, H4C6, HACD3, HADHA, HADHB, HARS1, HARS2, HAT1, HAUS2, HAX1, HBA2, HBE1, HBG1, HBG2, HBZ, HDAC1, HDAC2, HDAC5, HDAC6, HDLBP, HEATR1, HEBP1, HEXIM1, HEXIM2,
HIGD1A, HIP1, HIP1R, HK2, HKDC1, HLA-B, HM13, HMGA1, HMGB1, HMGB2, HMGB3, HNF4A, HNRNPA0, HNRNPA1, HNRNPA1L2, HNRNPA2B1, HNRNPA3, HNRNPAB, HNRNPC, HNRNPCL1, HNRNPD, HNRNPDL, HNRNPF, HNRNPH1, HNRNPH2,
HNRNPH3, HNRNPK, HNRNPL, HNRNPLL, HNRNPM, HNRNPR, HNRNPU, HNRNPUL1, HNRNPUL2, HP1BP3, HPRT1, HPSE, HRNR, HS2ST1, HSD17B10, HSD17B12, HSD17B4, HSDL2, HSP90AA1, HSP90AA2P, HSP90AB1, HSP90AB2P, HSP90B1, HSPA1B, HSPA1L,
HSPA4, HSPA4L, HSPA5, HSPA6, HSPA7, HSPA8, HSPA9, HSPB1, HSPBP1, HSPD1, HSPE1, HSPG2, HSPH1, HTATSF1, HUWE1, HYOU1, IARS1, IARS2, ICAM1, IDI1, IDS, IFI16, IFIH1, IGF2BP1, IGF2BP2,
IGF2BP3, IGF2R, IGHG1, IGHG2, IGHM, IGKV1-5, IGSF8, IK, IKBKE, ILF2, ILF3, ILK, IMMT, IMP3, IMPDH2, INCENP, INPPL1, INTS1, IPO13, IPO4, IPO5, IPO7, IPO8, IQCB1, IQGAP1,
IQGAP2, IQSEC1, IRAK1, IRGQ, IRS4, IST1, ITGA4, ITGA5, ITGAV, ITGB1, ITGB4, ITSN2, JUP, KANK2, KARS1, KBTBD6, KCNH2, KCTD12, KDELR2, KEAP1, KHDRBS1, KHSRP, KIDINS220, KIF2A, KIF2C,
KLB, KLHL12, KPNA2, KPNA3, KPNA4, KPNB1, KRT1, KRT10, KRT13, KRT14, KRT15, KRT16, KRT17, KRT18, KRT19, KRT2, KRT24, KRT27, KRT3, KRT31, KRT33B, KRT35, KRT4, KRT5, KRT6A,
KRT6B, KRT6C, KRT7, KRT71, KRT73, KRT75, KRT76, KRT77, KRT78, KRT8, KRT80, KRT82, KRT85, KRT9, KRTCAP2, KTN1, KYAT3, LACTB, LAD1, LAGE3, LAMA5, LAMB2, LAMP1, LANCL1, LARP1,
LARP4, LARP4B, LARS1, LASP1, LCP1, LDHA, LDHB, LETM1, LETM2, LGALS1, LGALS3BP, LGALS7B, LGMN, LGR4, LIG3, LIMA1, LIN7A, LIN7C, LLGL1, LLGL2, LMAN1, LMAN2, LMNA, LMNB1, LONP1,
LRBA, LRIF1, LRPPRC, LRRC15, LRRC47, LRRC59, LSG1, LSM1, LSM12, LSM14A, LSM14B, LSM2, LSM3, LSM6, LSM7, LTV1, LUC7L, LUC7L2, LUC7L3, LUZP2, LYAR, LYPLA1, LYPLA2, LYPLAL1, LYZ,
LZTR1, M6PR, MACF1, MACROD1, MACROH2A1, MAD2L1, MAGED1, MAGED2, MAGT1, MAIP1, MAP1A, MAP1B, MAP1LC3A, MAP1S, MAP3K11, MAP3K14, MAP4, MAP7D1, MAP7D3, MAPK1, MAPK14, MAPK8, MAPRE1, MARCKS, MARCKSL1,
MARK1, MARK2, MARK3, MARK4, MARS1, MAT2A, MATR3, MAU2, MAX, MBD3, MBNL1, MCCC1, MCCC2, MCM2, MCM3, MCM4, MCM5, MCM6, MCM7, MDH1, MDH2, MDM2, MDN1, ME2, MED1,
MELK, MEMO1, MET, MGME1, MICOS13, MICU1, MICU2, MIDEAS, MIF, MIS12, MKI67, MLEC, MLF2, MLLT11, MMS19, MOGS, MOV10, MPG, MPHOSPH10, MPO, MPP1, MPP2, MRE11, MRM1, MRPL11,
MRPL12, MRPL13, MRPL15, MRPL16, MRPL18, MRPL19, MRPL40, MRPL41, MRPL43, MRPL48, MRPL9, MRPS11, MRPS12, MRPS14, MRPS15, MRPS16, MRPS17, MRPS18B, MRPS18C, MRPS2, MRPS22, MRPS23, MRPS26, MRPS27, MRPS28,
MRPS31, MRPS34, MRPS35, MRPS6, MRPS7, MRPS9, MRTO4, MSH2, MSH3, MSH6, MSI2, MSN, MTA1, MTA2, MTAP, MTDH, MTFMT, MTHFD1, MTHFD1L, MTHFD2, MTOR, MTPN, MTREX, MVP, MYBBP1A,
MYC, MYCBP2, MYG1, MYH10, MYH14, MYH9, MYL12B, MYL4, MYL6, MYO18A, MYO1B, MYO1C, MYO6, NAA15, NAA38, NACA, NAE1, NANS, NAP1L1, NAP1L4, NAPA, NAPG, NARF, NARS1, NARS2,
NAT10, NBR1, NCAPD3, NCBP1, NCOA5, NCOA7, NDUFA13, NDUFA2, NDUFA5, NDUFA8, NDUFA9, NDUFAF3, NDUFAF4, NDUFS1, NDUFS3, NDUFS7, NDUFV2, NECAP2, NEDD4, NEDD8, NEK1, NEK9, NELFA, NELFB, NELFCD,
NELFE, NFATC2IP, NFKB1, NHP2, NIF3L1, NIP7, NIPBL, NIPSNAP1, NIPSNAP2, NKRF, NME1, NME2, NMT1, NOA1, NOB1, NOC2L, NOC3L, NOC4L, NOLC1, NOM1, NOMO3, NONO, NOP14, NOP16, NOP2,
NOP53, NOP56, NOP58, NOP9, NOS2, NPLOC4, NPM1, NQO1, NQO2, NRF1, NSL1, NSMAF, NSUN2, NTN1, NTPCR, NUAK1, NUCLEOLIN, NUDC, NUDT1, NUDT16L1, NUDT21, NUFIP2, NUMA1, NUP153, NUP155,
NUP188, NUP205, NUP210, NUP214, NUP88, NUP93, NUSAP1, NVL, NXF1, OAT, OLA1, OSBPL8, OSGEP, P4HB, PA2G4, PABPC1, PABPC4, PABPN1, PACS1, PAFAH1B2, PAFAH1B3, PAICS, PAIP2, PAN2, PARN,
PARP1, PATL1, PBXIP1, PCBD1, PCBP1, PCBP2, PCCA, PCCB, PCM1, PCMT1, PCNA, PCYOX1, PDAP1, PDCD10, PDCD4, PDCD5, PDCD6, PDCD6IP, PDF, PDHA1, PDHB, PDIA3, PDIA4, PDIA6, PDLIM5,
PDPK1, PDXK, PEBP1, PECR, PEF1, PEG10, PEG3, PELO, PELP1, PES1, PFDN2, PFKL, PFKP, PFN1, PFN2, PGAM2, PGAM5, PGD, PGK1, PGRMC1, PGRMC2, PHB1, PHB2, PHF5A, PHGDH,
PI4KA, PIAS1, PIAS2, PICALM, PIGK, PIK3R2, PIM1, PIN1, PIP, PIP4K2A, PKM, PKN1, PKN2, PKP1, PKP3, PLCD3, PLEC, PLK1, PLOD1, PLOD3, PLRG1, PLS3, PMF1, PMVK, PNKD,
PNO1, PNP, PNPLA6, POF1B, POFUT2, POGZ, POLD1, POLD3, POLDIP2, POLDIP3, POLR1A, POLR1C, POLR1G, POLR2A, POLR2B, POLR2C, POLR2E, POLR2H, POLR2I, POLR3A, POLR3C, POLR3D, POLRMT, POP1, POP5,
POTEE, POTEF, PPA1, PPIA, PPID, PPIH, PPIL1, PPIL4, PPL, PPM1D, PPM1G, PPP1CA, PPP1CB, PPP1CC, PPP1R10, PPP2CA, PPP2CB, PPP2R1A, PPP2R1B, PPP2R2B, PPP2R5A, PPP2R5C, PPP2R5E, PPP3CB, PPP6C,
PPP6R3, PPT1, PRDX1, PRDX2, PRDX3, PRDX4, PRDX6, PRH2, PRKAA1, PRKAA2, PRKAB1, PRKAB2, PRKACA, PRKAG1, PRKAG2, PRKAR2A, PRKCA, PRKCB, PRKCD, PRKCI, PRKCSH, PRKCZ, PRKDC, PRMT1, PRMT5,
PRP4K, PRPF19, PRPF3, PRPF31, PRPF38B, PRPF39, PRPF4, PRPF6, PRPF8, PRPH, PRPS2, PRR14, PRRC2A, PRRC2C, PSAT1, PSIP1, PSMA1, PSMA2, PSMA3, PSMA4, PSMA5, PSMA6, PSMA7, PSMB1, PSMB2,
PSMB3, PSMB4, PSMB5, PSMB6, PSMC1, PSMC2, PSMC3, PSMC4, PSMC5, PSMC6, PSMD1, PSMD11, PSMD12, PSMD13, PSMD2, PSMD3, PSMD4, PSMD6, PSMD9, PSME3, PSMG1, PSMG2, PSPC1, PTBP1, PTBP3,
PTCD3, PTGES3, PTK2, PTK2B, PTPN11, PTPN23, PTRH2, PUF60, PUM1, PUM3, PURA, PUS1, PUS7, PWP1, PXN, PYCR1, PYCR2, PYCR3, PYGL, QARS, QKI, QPCT, RAB10, RAB11A, RAB11B,
RAB11FIP5, RAB14, RAB15, RAB1A, RAB1B, RAB21, RAB33B, RAB35, RAB39A, RAB3GAP2, RAB5C, RAB6A, RAB7A, RABGAP1, RAC1, RAC2, RACK1, RAD21, RAD23A, RAD50, RAE1, RALY, RAN, RANBP1, RANBP2,
RANBP6, RANBP9, RANGAP1, RAP1B, RAP2B, RARS1, RARS2, RASAL3, RASSF1, RASSF5, RAVER1, RBBP4, RBBP6, RBBP7, RBM10, RBM12, RBM12B, RBM14, RBM15, RBM15B, RBM17, RBM19, RBM22, RBM26, RBM27,
RBM28, RBM3, RBM34, RBM39, RBM4, RBM42, RBM4B, RBMX, RBMXL2, RBX1, RCBTB1, RCC1, RCC2, RCN2, RDX, RECQL, RFC1, RFC2, RFC3, RFC4, RFC5, RFT1, RHBDD2, RLF, RNH1,
RNMT, RNPS1, RO60, RPA1, RPA2, RPF2, RPL10, RPL10A, RPL10L, RPL11, RPL12, RPL13, RPL13A, RPL13AP3, RPL14, RPL15, RPL17, RPL18, RPL18A, RPL19, RPL21, RPL22, RPL23, RPL23A, RPL24,
RPL26, RPL26L1, RPL27, RPL27A, RPL28, RPL29, RPL3, RPL30, RPL31, RPL32, RPL34, RPL35, RPL35A, RPL36, RPL36A, RPL36AL, RPL37, RPL37A, RPL38, RPL4, RPL6, RPL7, RPL7A, RPL7L1, RPL8,
RPLP0, RPLP1, RPLP2, RPN1, RPN2, RPP30, RPP38, RPS10, RPS11, RPS12, RPS13, RPS14, RPS15, RPS15A, RPS16, RPS17, RPS18, RPS19, RPS19BP1, RPS2, RPS20, RPS21, RPS23, RPS24, RPS25,
RPS26, RPS27, RPS27A, RPS27L, RPS28, RPS29, RPS3, RPS3A, RPS4X, RPS4Y1, RPS4Y2, RPS5, RPS6, RPS6KA1, RPS6KA3, RPS6KA4, RPS6KA6, RPS7, RPS8, RPS9, RPSA, RPTN, RRBP1, RRP1, RRP12,
RRP1B, RRS1, RSL1D1, RSU1, RTCA, RTCB, RTRAF, RUVBL1, RUVBL2, S100A10, S100A11, S100A16, S100A7, S100A8, S100A9, SACK1H, SACM1L, SAFB, SAFB2, SAMHD1, SAR1A, SAR1B, SARS1, SART1, SART3,
SCAF4, SCAI, SCAMP3, SCAP, SCN1A, SCO2, SCRIB, SCYL2, SDAD1, SDCBP, SDF2L1, SDF4, SDHA, SDHB, SEC11A, SEC11C, SEC22B, SEC23A, SEC23B, SEC24A, SEC24B, SEC24C, SEC31A, SEC61A1, SEC61B,
SENP7, SEPTIN11, SEPTIN2, SEPTIN7, SEPTIN9, SERBP1, SERPINB12, SERPINB13, SERPINB2, SERPINB3, SERPINB4, SERPINH1, SET, SF1, SF3A1, SF3A2, SF3A3, SF3B1, SF3B2, SF3B3, SF3B4, SF3B5, SFN, SFPQ, SFXN1,
SGO1, SGPL1, SHMT2, SHOC2, SIK2, SIK3, SIPA1, SIRT7, SKP1, SLC16A1, SLC1A3, SLC1A5, SLC25A1, SLC25A10, SLC25A11, SLC25A12, SLC25A13, SLC25A18, SLC25A19, SLC25A21, SLC25A22, SLC25A3, SLC25A33, SLC25A4, SLC25A5,
SLC25A6, SLC27A2, SLC2A1, SLC37A4, SLC39A7, SLC3A2, SLC7A5, SLIRP, SLK, SLTM, SMAP2, SMARCA2, SMARCA4, SMARCA5, SMARCB1, SMARCC1, SMARCC2, SMC1A, SMC2, SMC3, SMC4, SMCHD1, SMG5, SMG7, SMU1,
SNAP23, SNAP29, SND1, SNRNP200, SNRNP27, SNRNP40, SNRNP70, SNRPA, SNRPA1, SNRPB, SNRPB2, SNRPC, SNRPD1, SNRPD2, SNRPD3, SNRPE, SNRPF, SNRPG, SNU13, SNX3, SOX15, SPATS2L, SPCS1, SPCS2, SPCS3,
SPP1, SPR, SPTAN1, SPTBN1, SPTLC1, SQSTM1, SREK1, SRI, SRM, SRP14, SRP9, SRPK1, SRPK2, SRPRA, SRPRB, SRPX, SRRM1, SRRM2, SRRT, SRSF1, SRSF10, SRSF11, SRSF2, SRSF3, SRSF4,
SRSF5, SRSF6, SRSF7, SRSF9, SSB, SSBP1, SSR1, SSR3, SSR4, SSRP1, ST13, STAT1, STAT2, STAT3, STAT5B, STAU1, STBD1, STIP1, STK10, STK3, STK33, STK4, STMN1, STOM, STOML2,
STON2, STRAP, STRBP, STT3A, STUB1, STX4, STXBP3, SUB1, SUMO1, SUMO2, SUMO3, SUPT16H, SUPT5H, SUPV3L1, SURF2, SURF4, SUV39H1, SUV39H2, SUZ12, SV2A, SYK, SYMPK, SYNCRIP, SYNE1, SYNGR1,
SYNJ2BP, TAF15, TAGLN2, TALDO1, TANK, TARDBP, TARS1, TARS2, TBC1D15, TBC1D2B, TBK1, TBKBP1, TBL2, TCERG1, TCOF1, TCP1, TDRD12, TECR, TEFM, TENM3, TEX10, TF, TFAM, TFB2M, TFG,
TFPI, TFRC, TGM1, TGM2, TGM3, THBS1, THOC2, THOC6, THRAP3, TIA1, TIAL1, TIMM10, TIMM13, TIMM23, TIMM50, TIMMDC1, TJP1, TJP2, TK1, TKT, TLN1, TM9SF2, TMC1, TMED10, TMED2,
TMED9, TMEM109, TMEM160, TMEM205, TMEM214, TMEM33, TMPO, TMX1, TNIK, TNIP1, TNK1, TNK2, TNPO1, TNPO2, TNPO3, TNRC6B, TNS2, TOE1, TOMM22, TOMM34, TOMM70, TOP1, TOP2A, TOP2B, TOX4,
TP53, TP53BP1, TPI1, TPM3, TPR, TRA2A, TRA2B, TRAF1, TRAFD1, TRAP1, TRAPPC3, TRIM21, TRIM25, TRIM28, TRIM29, TRIM41, TRIM45, TRIP12, TRMT112, TRMT2A, TRMT6, TRMT61A, TSC22D1, TSLIG2, TSLIG3A,
TSLIG3B, TSN, TSPAN10, TSPYL4, TSR1, TSR2, TTBK2, TTC1, TTC9C, TTLL12, TTN, TUBA1A, TUBA1B, TUBA1C, TUBA3C, TUBA4A, TUBB, TUBB1, TUBB2A, TUBB2B, TUBB3, TUBB4A, TUBB4B, TUBB6, TUBG1,
TUFM, TUT4, TXN, TYMS, U2AF1, U2AF2, U2SURP, UBA1, UBA5, UBA52, UBAP2L, UBB, UBC, UBE2C, UBE2L3, UBE2M, UBE2N, UBE2NL, UBE2S, UBL4A, UBL5, UBR4, UBTF, UCK2, UFL1,
ULK3, UNC45A, UNC80, UPF1, UPF2, UQCRC1, UQCRC2, USP10, USP15, USP28, USP39, USP7, UTP14A, UTP18, UTP23, UTP3, UTRN, VAMP3, VAMP8, VAPA, VARS1, VARS2, VASN, VASP, VAT1,
VCAM1, VCL, VCP, VDAC1, VDAC2, VHL, VIM, VPS26A, VPS28, VPS35, VSIG8, VTA1, VTN, WBP2, WDFY3, WDR11, WDR36, WDR45B, WDR5, WDR6, WDR62, WDR77, WIZ, XAB2, XPO1,
XPO5, XPOT, XRCC1, XRCC5, XRCC6, XRN2, YAE1, YARS1, YARS2, YBEY, YBX1, YBX3, YES1, YLPM1, YTHDC2, YTHDF2, YTHDF3, YWHAB, YWHAE, YWHAG, YWHAH, YWHAQ, YWHAZ, ZC3H11A, ZC3H14,
ZC3H15, ZC3H4, ZC3HAV1, ZC3HAV1L, ZCCHC3, ZCCHC8, ZFP1, ZFP82, ZFP91, ZFR, ZMPSTE24, ZMYM3, ZNF195, ZNF227, ZNF264, ZNF274, ZNF280D, ZNF302, ZNF324, ZNF324B, ZNF326, ZNF45, ZNF460, ZNF462, ZNF483,
ZNF510, ZNF518A, ZNF552, ZNF566, ZNF568, ZNF569, ZNF585A, ZNF585B, ZNF620, ZNF625, ZNF638, ZNF649, ZNF688, ZNF689, ZNF724, ZNF747, ZNF764, ZNF773, ZNF787, ZNF8, ZNF829, ZNG1F, ZRANB2, ZW10, ZYX

Set: RPL5
ribosomal protein L5. Ribosomes, the organelles that catalyze protein synthesis, consist of a small 40S subunit and a large 60S subunit. Together these subunits are composed of 4 RNA species and approximately 80 structurally distinct proteins. This gene encodes a ribosomal protein that is a component of the 60S subunit. The protein belongs to the L18P family of ribosomal proteins. It is located in the cytoplasm. The protein binds 5S rRNA to form a stable complex called the 5S ribonucleoprotein particle (RNP), which is necessary for the transport of nonribosome-associated cytoplasmic 5S rRNA to the nucleolus for assembly into ribosomes. The protein interacts specifically with the beta subunit of casein kinase II. Variable expression of this gene in colorectal cancers compared to adjacent normal tissues has been observed, although no correlation between the level of expression and the severity of the disease has been found. This gene is co-transcribed with the small nucleolar RNA gene U21, which is located in its fifth intron. As is typical for genes encoding ribosomal proteins, there are multiple processed pseudogenes of this gene dispersed through the genome. [provided by RefSeq, Jul 2008] (NCBI Entrez Gene Database, 6125)
Link: http://www.ncbi.nlm.nih.gov/gene/6125
